WNT/Calcium non-Canonical Signaling
Homo sapiens, Enrichr library Elsevier Pathway Collection

Set type: genes taking part in a curated pathway
Resource: http://www.transgene.ru/disease-pathways/

Genes (10):
CAMK2A, CDC42, CREB1, CTNNB1, ITPR1, LEF1, MAP3K7, NFATC1, NLK, WNT5A
